Transcription factor: ZNF395 (zinc finger protein 395)
Species: Homo sapiens
Database: ChEA3 tissue library, brain
Content: genes co-expressed with the factor in samples of this tissue

Co-expressed genes (300):
KRT18P36, MED15P6, VDAC1P9, KRT84, RBM22P1, MSR1, SLAMF1, KAT7, ZNF547, CCNA1, RP1-229K20.5, HNRNPF, CTB-60B18.17, ZBED1P1, RP11-113I24.1, RP11-481N16.1, MIX23, NTF6A, ARID3A, APOBEC3D, Z97634.3, NTF6G, SERPINA2, RBMY2QP, RP11-820K3.2,
PPP1R1AP2, UGT1A5, GPR35, AC062016.1, CTD-2287O16.3, RP11-1137G4.5, TRGV6, OR13Z2P, DEFB103A, RP11-154D6.2, DEFB103B, RP11-665E10.3, SLC25A6P1, CEND1P1, OR6C64P, OR2B6, OR5H5P, PRELID2P1, NABP1, RP11-726G23.10, RP11-174E22.2, AC008746.10, KRTAP4-2, SCGB1D1, AC092566.1,
RP5-905H7.4, RP11-567B20.1, RP11-294C11.2, PIEZO1P1, DEFB105A, RP11-388E23.3, AC004062.2, IGKV6D-41, RP1-229K20.9, LLPHP1, RP11-701P16.3, RP11-762N20.1, RP11-357E16.1, OR11H1, IGHV4-55, RP11-754I20.1, DUX4L20, DUX4L22, DUX4L23, DUX4L24, DEFB108E, UNC93B8, RP4-630C24.1, RP11-360O19.1, AC136616.2,
IGHV1OR15-2, IGHV1OR15-3, RPL12P46, RP11-616M22.10, LLNLF-136C3.1, OR7G2, RP11-265D20.1, MTCO3P1, RP11-79C23.1, IGHJ1, MRPS36P5, VN1R31P, IGHJ2, CTB-83J4.3, USP9YP20, AC097499.2, RP11-359P18.6, RP11-344N17.15, IGLV3-22, PRYP1, UGT1A2P, RP4-663N10.3, RP11-769N21.2, USP9YP19, TREML5P,
IGHV3-71, MCM4, TPSP2, IGLV3-16, RP11-723C11.2, OR2A41P, IGHV7-56, CHCHD2P1, LYZL1, PTMAP6, NPAP1P7, DUX4L12, IGHV3-62, IGHV3OR16-7, RP11-179A10.3, IGLV3-27, DNAJB3P, FKBP4P8, RP11-101P17.14, RP11-408E5.4, RP11-552J9.11, RP5-1014O16.1, RP11-485B17.5, AGGF1P7, MTND4P20,
RP11-433B3.1, IGHV3OR16-8, RP11-864G5.8, CTD-3073N11.7, AC068831.12, DUX4L8, DBET, RP11-317O24.3, AC013268.4, TRBV8-2, AC026185.1, RP1-229K20.8, RP5-891H21.1, KRTAP1-4, RP11-363E6.1, UGT1A12P, CSF2RBP1, IGLV2-18, RP4-555N2.4, IGHEP1, RP11-529O20.2, RP11-536C10.17, RP11-192B18.1, RP11-5P18.3, HSFY4P,
USP9YP8, RP13-34L8.7, GS1-388B5.6, RP11-485B17.3, RP11-291C6.1, USP9YP33, RP13-77O11.8, SSX15P, NDUFB2P1, USP9YP11, RP11-552J9.13, TBC1D3P7, AC114755.2, RP11-123G9.1, RP11-510M2.8, RFPL4AP5, RP6-166C19.14, CH17-212P11.8, RP11-272J7.6, RP5-1014O16.9, SMUG1P1, CYB5AP5, AC004386.3, SSX11P, IGLV3-24,
RP11-38O23.7, KRTAP10-8, IGHV3-6, IGHV4OR15-8, IGLC4, ZNF861P, RP11-313I2.8, MTND6P17, SEPTIN14P17, CDRT15P5, SEPTIN14P1, RP1-43O17.2, DEFB108A, RP11-421N10.1, CDY2B, ZNF736P4Y, RP11-313I2.6, RP5-901A4.5, IGHV1-68, FAM197Y1P, AC010492.5, TRAV12-1, RPL9P15, RP11-478H13.4, HLA-DRB2,
RP11-63N3.2, IGHVII-78-1, RP11-541G7.4, RP11-338N12.1, CH17-60O17.4, IGLV3-6, RP11-758I14.2, IGKV2-18, RP11-25L5.2, RP13-77O11.11, SYF2P1, OR5M7P, RP11-182J1.11, AC151960.1, IGLVIV-66-1, IGHJ2P, RP11-450H5.4, OPN1MW2, RP11-473E1.1, TRAPPC2P9, RP11-31A23.1, RP11-109F19.1, RP11-378N18.1, TRBV5-2, AC006133.7,
RP11-539E17.3, RP11-736K12.1, RP4-655L22.5, FRG2HP, RP11-429G17.2, TRAPPC2P5, AC009121.1, RP11-359P14.3, NAMPTP3, AC053503.2, OR8I4P, RAB9AP4, RP11-715F10.6, KIR2DS5, RP11-474O21.2, RPS28P8, RP11-616M22.9, RP11-744J10.2, AC106901.1, RP11-552E4.4, RP11-373F14.1, AC009969.1, RP11-489M13.2, RP11-536C10.21, LA16C-60G3.5,
FABP5P13, RBMY2UP, RP11-118E9.1, CTD-3216D2.4, LCE2D, MTND1P1, RP5-862K6.4, RP1-20N18.4, IGKV3D-34, AC006070.12, AC010518.3, KRTAP9-10P, IGKV2-36, IGLV2-5, RP5-1021I20.7, ABCD1P4, ZYXP1, CTD-2526L21.2, AC003958.6, RFPL4AP7, SERPINA7P1, RP11-196I18.2, IGLC5, RP6-166C19.22, POLR2LP1,
AC007322.5, RP1-81D8.6, IGKV2D-36, RP11-564H18.1, RP11-626K17.2, AP000351.4, RP11-395E19.5, IGHJ1P, TSPY16P, AC005042.1, AC006499.9, AC008622.1, AC010518.2, AC011380.1, AC012363.1, AC016734.1, AC022210.1, AC026449.1, AC055866.1, AC063956.1, AC063956.2, AC069499.1, AC073130.2, AC098784.1, AC104581.1
